TCF12 (part 1 of 4)
Homo sapiens, Harmonizome dataset ENCODE Transcription Factor Targets

transcription factor 12. The protein encoded by this gene is a member of the basic helix-loop-helix (bHLH) E-protein family that recognizes the consensus binding site (E-box) CANNTG. This encoded protein is expressed in many tissues, among them skeletal muscle, thymus, B- and T-cells, and may participate in regulating lineage-specific gene expression through the formation of heterodimers with other bHLH E-proteins. Several alternatively spliced transcript variants of this gene have been described, but the full-length nature of some of these variants has not been determined. [provided by RefSeq, Jul 2008] (NCBI Entrez Gene Database, 6938)

Link: http://www.ncbi.nlm.nih.gov/gene/6938
Set type: transcription factor
Association: target gene-transcription factor associations by binding of transcription factor near transcription start site of gene
Measurement: transcription factor DNA-binding by ChIP-seq

Genes (10915):
A2ML1, A4GALT, AAA1, AAAS, AACS, AADAT, AAGAB, AAK1, AAMDC, AAMP, AANAT, AAR2, AARD, AARS1, AARS2, AARSD1, AASDH, AASDHPPT, AASS, AATF, ABCA1, ABCA11P, ABCA12, ABCA15P, ABCA17P,
ABCA2, ABCA3, ABCA5, ABCA6, ABCA7, ABCA8, ABCB10, ABCB4, ABCB6, ABCB7, ABCB8, ABCB9, ABCC1, ABCC10, ABCC13, ABCC2, ABCC3, ABCC4, ABCC5, ABCC6, ABCC6P1, ABCC6P2, ABCD1, ABCD2, ABCD3,
ABCD4, ABCE1, ABCF2, ABCF3, ABCG1, ABCG2, ABCG4, ABHD1, ABHD10, ABHD11, ABHD12, ABHD13, ABHD14A, ABHD14A-ACY1, ABHD14B, ABHD15, ABHD17A, ABHD17B, ABHD17C, ABHD18, ABHD2, ABHD3, ABHD4, ABHD5, ABHD6,
ABHD8, ABI1, ABI2, ABI3, ABITRAM, ABL1, ABL2, ABLIM1, ABLIM2, ABLIM3, ABR, ABRA, ABRACL, ABRAXAS1, ABRAXAS2, ABT1, ABTB1, ABTB2, ABTB3, ACAA1, ACAA2, ACACA, ACAD10, ACAD11, ACAD8,
ACAD9, ACADM, ACADS, ACADSB, ACADVL, ACAP1, ACAP2, ACAP3, ACAT1, ACAT2, ACBD3, ACBD4, ACBD5, ACBD6, ACBD7, ACCS, ACD, ACE, ACER2, ACER3, ACHE, ACIN1, ACKR3, ACLY, ACO1,
ACO2, ACOT1, ACOT11, ACOT13, ACOT2, ACOT4, ACOT7, ACOT8, ACOT9, ACOX1, ACOX2, ACOX3, ACOXL, ACP1, ACP2, ACP3, ACP4, ACP5, ACP6, ACSF2, ACSF3, ACSL1, ACSL3, ACSL4, ACSM2A,
ACSM2B, ACSM3, ACSS1, ACSS2, ACTA1, ACTA2, ACTB, ACTBL2, ACTC1, ACTG1, ACTL10, ACTL6A, ACTL6B, ACTL8, ACTMAP, ACTN1, ACTN2, ACTN3, ACTN4, ACTR10, ACTR1A, ACTR1B, ACTR2, ACTR3, ACTR3B,
ACTR3C, ACTR5, ACTR6, ACTR8, ACTRT3, ACVR1, ACVR1B, ACVR1C, ACVR2A, ACVR2B, ACY1, ACY3, ACYP1, ACYP2, ADA, ADAM10, ADAM15, ADAM17, ADAM19, ADAM22, ADAM23, ADAM28, ADAM8, ADAM9, ADAMTS1,
ADAMTS10, ADAMTS12, ADAMTS14, ADAMTS15, ADAMTS16, ADAMTS17, ADAMTS18, ADAMTS19, ADAMTS3, ADAMTS5, ADAMTS6, ADAMTS7, ADAMTS9, ADAMTS9-AS2, ADAMTSL1, ADAMTSL2, ADAMTSL3, ADAMTSL4, ADAMTSL5, ADAP1, ADAR, ADARB1, ADARB2, ADAT1, ADAT2,
ADAT3, ADCK1, ADCK2, ADCK5, ADCY3, ADCY4, ADCY5, ADCY6, ADCY9, ADCYAP1, ADD1, ADD2, ADD3, ADGRA2, ADGRA3, ADGRB2, ADGRD2, ADGRE2, ADGRE5, ADGRF1, ADGRF3, ADGRF4, ADGRG1, ADGRG5, ADGRG6,
ADGRL1, ADGRL2, ADGRV1, ADH5, ADHFE1, ADI1, ADIPOR1, ADIPOR2, ADIRF, ADISSP, ADK, ADM, ADM2, ADM5, ADNP, ADNP2, ADO, ADORA1, ADORA2A, ADORA2B, ADORA3, ADPGK, ADPRH, ADPRM, ADPRS,
ADRA1A, ADRA1B, ADRA1D, ADRA2A, ADRA2B, ADRA2C, ADRB1, ADRB2, ADRM1, ADSL, ADSS1, ADSS2, AEBP1, AEBP2, AEN, AFAP1, AFAP1L1, AFAP1L2, AFDN, AFDN-DT, AFF1, AFF2, AFF3, AFF4, AFG1L,
AFG3L1P, AFG3L2, AFMID, AFTPH, AGA, AGAP1, AGAP11, AGAP3, AGAP7P, AGBL2, AGBL3, AGBL5, AGFG1, AGFG2, AGGF1, AGK, AGL, AGMAT, AGMO, AGO1, AGO2, AGO3, AGPAT1, AGPAT2, AGPAT3,
AGPAT4, AGPAT4-IT1, AGPAT5, AGPS, AGR2, AGR3, AGRN, AGT, AGTPBP1, AGTRAP, AGXT, AGXT2, AHCTF1, AHCY, AHCYL1, AHCYL2, AHDC1, AHI1, AHI1-DT, AHNAK, AHNAK2, AHR, AHRR, AHSA1, AHSA2P,
AHSG, AICDA, AIDA, AIF1L, AIFM1, AIFM2, AIG1, AIM2, AIMP1, AIMP2, AIP, AIRIM, AJM1, AJUBA, AK1, AK2, AK3, AK4, AK5, AK7, AK8, AK9, AKAP1, AKAP10, AKAP11,
AKAP12, AKAP13, AKAP17A, AKAP19, AKAP7, AKAP8, AKAP8L, AKAP9, AKIP1, AKIRIN1, AKIRIN2, AKNAD1, AKR1A1, AKR1B1, AKR1B10, AKR1B15, AKR1C1, AKR1C2, AKR1C4, AKR1E2, AKR7A2, AKT1S1, AKT2, AKT3, AKTIP,
ALAD, ALAS1, ALB, ALCAM, ALDH16A1, ALDH18A1, ALDH1A1, ALDH1A2, ALDH1A3, ALDH1B1, ALDH1L1, ALDH1L2, ALDH2, ALDH3A1, ALDH3A2, ALDH4A1, ALDH5A1, ALDH6A1, ALDH7A1, ALDH9A1, ALDOA, ALG1, ALG10, ALG10B, ALG11,
ALG12, ALG13, ALG14, ALG2, ALG3, ALG5, ALG6, ALG8, ALG9, ALKAL2, ALKBH1, ALKBH2, ALKBH3, ALKBH4, ALKBH5, ALKBH6, ALKBH7, ALKBH8, ALLC, ALMS1, ALOX12, ALOX12P2, ALOX15P1, ALOX5AP, ALOXE3,
ALPK2, ALS2, ALS2CL, ALX1, ALX3, ALX4, ALYREF, AMACR, AMBP, AMD1, AMDHD1, AMDHD2, AMER1, AMER3, AMFR, AMIGO1, AMIGO2, AMIGO3, AMMECR1L, AMN1, AMOTL1, AMOTL2, AMPD2, AMPH, AMT,
AMZ2, AMZ2P1, ANAPC1, ANAPC10, ANAPC11, ANAPC13, ANAPC15, ANAPC16, ANAPC2, ANAPC4, ANAPC5, ANAPC7, ANG, ANGEL1, ANGEL2, ANGPT1, ANGPTL2, ANGPTL4, ANGPTL5, ANGPTL6, ANGPTL8, ANK1, ANK2, ANK3, ANKAR,
ANKDD1A, ANKEF1, ANKFY1, ANKHD1, ANKHD1-EIF4EBP3, ANKIB1, ANKK1, ANKLE1, ANKLE2, ANKMY1, ANKMY2, ANKRA2, ANKRD1, ANKRD10, ANKRD11, ANKRD12, ANKRD13A, ANKRD13B, ANKRD13C, ANKRD13C-DT, ANKRD13D, ANKRD16, ANKRD17, ANKRD18A, ANKRD18B,
ANKRD18DP, ANKRD19P, ANKRD2, ANKRD20A1, ANKRD20A11P, ANKRD20A2P, ANKRD20A3P, ANKRD20A4P, ANKRD20A5P, ANKRD20A8P, ANKRD20A9P, ANKRD22, ANKRD23, ANKRD24, ANKRD26, ANKRD27, ANKRD28, ANKRD30BL, ANKRD31, ANKRD33, ANKRD33B, ANKRD34A, ANKRD36, ANKRD36B, ANKRD36BP2,
ANKRD37, ANKRD39, ANKRD40, ANKRD42, ANKRD44, ANKRD46, ANKRD49, ANKRD50, ANKRD52, ANKRD53, ANKRD54, ANKRD6, ANKRD63, ANKS1A, ANKS1B, ANKS3, ANKS6, ANKZF1, ANLN, ANO2, ANO5, ANO6, ANO8, ANO9, ANP32A,
ANP32B, ANP32E, ANPEP, ANTKMT, ANTXR1, ANTXR2, ANXA1, ANXA11, ANXA13, ANXA2, ANXA2P2, ANXA2R, ANXA3, ANXA4, ANXA5, ANXA6, ANXA7, ANXA9, AOC2, AOC4P, AOPEP, AOX1, AP1AR, AP1B1, AP1G1,
AP1G2, AP1M1, AP1M2, AP1S1, AP1S2, AP1S3, AP2A1, AP2A2, AP2B1, AP2M1, AP2S1, AP3B1, AP3B2, AP3D1, AP3M1, AP3M2, AP3S1, AP3S2, AP4B1, AP4E1, AP4M1, AP4S1, AP5M1, AP5S1, AP5Z1,
APAF1, APBA1, APBA2, APBA3, APBB1IP, APBB2, APBB3, APC, APEH, APEX1, APEX2, APH1A, APH1B, API5, APIP, APLF, APLN, APLP1, APLP2, APMAP, APOA1, APOA2, APOB, APOBEC2, APOBEC3B,
APOBEC3C, APOBEC3D, APOBEC3F, APOBEC3G, APOBR, APOC1, APOC1P1, APOC2, APOC3, APOC4, APOC4-APOC2, APOE, APOH, APOL1, APOL2, APOL4, APOL6, APOLD1, APOM, APOO, APOOL, APP, APPBP2, APPL1, APPL2,
APRT, APTX, AQP11, AQP3, AQP4-AS1, AQP5, AQP7P1, AQP7P3, AQR, ARAF, ARAP1, ARAP2, ARAP3, ARB2A, ARB2BP, ARC, ARCN1, AREG, AREL1, ARF1, ARF3, ARF4, ARF5, ARF6, ARFGAP1,
ARFGAP2, ARFGAP3, ARFGEF1, ARFGEF2, ARFGEF3, ARFIP1, ARFIP2, ARFRP1, ARG1, ARG2, ARGLU1, ARHGAP1, ARHGAP10, ARHGAP11A, ARHGAP11B, ARHGAP12, ARHGAP15, ARHGAP17, ARHGAP18, ARHGAP19, ARHGAP19-SLIT1, ARHGAP21, ARHGAP22, ARHGAP23, ARHGAP24,
ARHGAP26, ARHGAP27, ARHGAP27P1, ARHGAP28, ARHGAP29, ARHGAP30, ARHGAP31, ARHGAP33, ARHGAP35, ARHGAP39, ARHGAP4, ARHGAP42, ARHGAP45, ARHGAP5, ARHGAP5-AS1, ARHGAP8, ARHGDIA, ARHGDIB, ARHGDIG, ARHGEF1, ARHGEF10, ARHGEF10L, ARHGEF11, ARHGEF12, ARHGEF16,
ARHGEF17, ARHGEF18, ARHGEF19, ARHGEF2, ARHGEF25, ARHGEF26, ARHGEF26-AS1, ARHGEF28, ARHGEF3, ARHGEF35, ARHGEF37, ARHGEF39, ARHGEF4, ARHGEF40, ARHGEF5, ARHGEF6, ARHGEF7, ARID1A, ARID1B, ARID2, ARID3A, ARID3B, ARID4A, ARID4B, ARID5A,
ARID5B, ARIH1, ARIH2, ARIH2OS, ARK2N, ARL1, ARL10, ARL11, ARL13B, ARL14EP, ARL15, ARL16, ARL17A, ARL2, ARL2-SNX15, ARL2BP, ARL3, ARL4A, ARL4C, ARL4D, ARL5A, ARL5B, ARL5C, ARL6, ARL6IP1,
ARL6IP4, ARL6IP5, ARL6IP6, ARL8A, ARL8B, ARL9, ARMC1, ARMC10, ARMC2, ARMC5, ARMC6, ARMC7, ARMC8, ARMC9, ARMCX1, ARMCX5, ARMCX5-GPRASP2, ARMCX6, ARMH1, ARMH3, ARMH4, ARNT, ARNT2, ARPC1A, ARPC1B,
ARPC2, ARPC3, ARPC4, ARPC4-TTLL3, ARPC5, ARPC5L, ARPIN, ARPIN-AP3S2, ARPP19, ARRB1, ARRB2, ARRDC1, ARRDC1-AS1, ARRDC2, ARRDC3, ARRDC4, ARSA, ARSB, ARSD, ARSG, ARSI, ARSJ, ARSK, ARSL, ART1,
ART3, ART4, ART5, ARTN, ARV1, ARVCF, ARX, ASAH1, ASAH2B, ASAP1, ASAP2, ASB1, ASB13, ASB16, ASB16-AS1, ASB2, ASB3, ASB5, ASB6, ASB7, ASB8, ASB9, ASCC1, ASCC2, ASCC3,
ASCL1, ASCL2, ASCL4, ASCL5, ASF1A, ASF1B, ASGR1, ASGR2, ASH1L, ASH2L, ASIC1, ASIC2, ASIC3, ASIC4, ASL, ASNS, ASNSD1, ASPH, ASPHD1, ASPHD2, ASPM, ASPN, ASPNAT, ASPSCR1, ASRGL1,
ASS1, ASTE1, ASTL, ASTN2, ASXL1, ASXL2, ATAD1, ATAD2, ATAD2B, ATAD3A, ATAD3B, ATAD5, ATE1, ATF1, ATF2, ATF3, ATF4, ATF5, ATF6, ATF6B, ATF7, ATF7IP, ATF7IP2, ATG10, ATG101,
ATG12, ATG13, ATG14, ATG16L1, ATG16L2, ATG2A, ATG2B, ATG3, ATG4A, ATG4B, ATG4C, ATG4D, ATG5, ATG7, ATG9A, ATG9B, ATIC, ATL1, ATL2, ATL3, ATM, ATMIN, ATN1, ATOH1, ATOH7,
ATOH8, ATOSA, ATOSB, ATOX1, ATP10D, ATP11A, ATP11B, ATP13A1, ATP13A2, ATP13A3, ATP1A1, ATP1A1-AS1, ATP1B1, ATP1B3, ATP2A1, ATP2A2, ATP2A3, ATP2B4, ATP2C2, ATP5F1A, ATP5F1B, ATP5F1C, ATP5F1D, ATP5F1E, ATP5IF1,
ATP5MC1, ATP5MC2, ATP5MC3, ATP5ME, ATP5MF, ATP5MF-PTCD1, ATP5MG, ATP5MGL, ATP5MJ, ATP5PB, ATP5PD, ATP5PF, ATP5PO, ATP6AP1, ATP6AP2, ATP6V0A1, ATP6V0A2, ATP6V0A4, ATP6V0B, ATP6V0C, ATP6V0D1, ATP6V0E1, ATP6V0E2, ATP6V1A, ATP6V1B2,
ATP6V1C1, ATP6V1C2, ATP6V1D, ATP6V1E1, ATP6V1F, ATP6V1G1, ATP6V1G2, ATP6V1H, ATP7A, ATP7B, ATP8A1, ATP8B1, ATP8B2, ATP8B3, ATP9A, ATP9B, ATPAF1, ATPAF2, ATPSCKMT, ATR, ATRAID, ATRIP, ATRN, ATRNL1, ATRX,
ATXN1, ATXN10, ATXN1L, ATXN2, ATXN2L, ATXN3, ATXN7L1, ATXN7L2, ATXN7L3, ATXN7L3B, AUH, AUNIP, AUP1, AURKA, AURKAIP1, AURKB, AUTS2, AVEN, AVL9, AVPI1, AVPR1A, AVPR2, AXDND1, AXIN1, AXIN2,
AXL, AZI2, AZIN1, B2M, B3GALNT1, B3GALNT2, B3GALT4, B3GALT5-AS1, B3GALT6, B3GAT2, B3GAT3, B3GLCT, B3GNT1, B3GNT2, B3GNT3, B3GNT4, B3GNT5, B3GNT7, B3GNT9, B4GALNT1, B4GALNT2, B4GALNT3, B4GALT1, B4GALT3, B4GALT4,
B4GALT5, B4GALT6, B4GALT7, B9D1, B9D2, BAALC, BABAM1, BABAM2, BACC1, BACH1, BACH2, BAD, BAG1, BAG2, BAG3, BAG4, BAG5, BAGE, BAGE2, BAGE3, BAGE4, BAGE5, BAHCC1, BAHD1, BAIAP2,
BAIAP2L1, BAIAP2L2, BAIAP3, BAK1, BAMBI, BANF1, BANK1, BANP, BAP1, BARD1, BARHL1, BARHL2, BASP1, BASP1-AS1, BATF, BATF2, BATF3, BAX, BAZ1A, BAZ1B, BAZ2A, BAZ2B, BBC3, BBIP1, BBLN,
BBOF1, BBS1, BBS10, BBS12, BBS2, BBS4, BBS5, BBS7, BBS9, BBX, BCAM, BCAP29, BCAP31, BCAR1, BCAR3, BCAS1, BCAS2, BCAS3, BCAS4, BCAT1, BCAT2, BCCIP, BCDIN3D, BCKDHA, BCKDHB,
BCKDK, BCL10, BCL11A, BCL11B, BCL2, BCL2A1, BCL2L1, BCL2L11, BCL2L12, BCL2L13, BCL2L2, BCL2L2-PABPN1, BCL3, BCL6, BCL6B, BCL7A, BCL7B, BCL7C, BCL9, BCL9L, BCLAF1, BCO1, BCOR, BCR, BCRP2,
BCRP3, BCS1L, BDH1, BDKRB1, BDKRB2, BDNF, BDNF-AS, BDP1, BECN1, BEND3, BEND4, BEND6, BEST1, BEST3, BEST4, BET1, BET1L, BEX1, BEX3, BFAR, BFSP1, BFSP2, BGLAP, BHLHA15, BHLHE22,
BHLHE40, BHLHE41, BHMT2, BICC1, BICD1, BICD2, BICDL1, BICDL2, BICDL3P, BICRA, BID, BIK, BIN1, BIN2, BIN3, BIRC2, BIRC3, BIRC5, BIRC6, BIRC7, BIVM, BIVM-ERCC5, BKGD, BLCAP, BLK,
BLM, BLMH, BLNK, BLOC1S1, BLOC1S1-RDH5, BLOC1S2, BLOC1S3, BLOC1S4, BLOC1S5, BLOC1S5-TXNDC5, BLOC1S6, BLTP2, BLVRA, BLVRB, BLZF1, BMAL1, BMAL2, BMERB1, BMF, BMI1, BMP1, BMP2K, BMP4, BMP6, BMP7,
BMP8A, BMP8B, BMPER, BMPR1A, BMPR1B, BMPR2, BMS1, BMS1P1, BMS1P4, BNC1, BNC2, BNIP1, BNIP2, BNIP3, BNIP3L, BNIP5, BOC, BOD1, BOD1L1, BOK, BOK-AS1, BOLA1, BOLA2, BOLA2B, BOLA3,
BOLA3-DT, BOLL, BOP1, BORA, BORCS5, BORCS6, BORCS7, BORCS7-ASMT, BORCS8, BORCS8-MEF2B, BPGM, BPHL, BPIFA4P, BPIFB1, BPIFB2, BPNT1, BPNT2, BPTF, BRAF, BRAP, BRAT1, BRCA1, BRCA2, BRCC3, BRD10,
BRD2, BRD3, BRD3OS, BRD4, BRD7, BRD7P3, BRD8, BRD9, BRF1, BRF2, BRI3, BRI3BP, BRICD5, BRINP2, BRIP1, BRIX1, BRK1, BRME1, BRMS1, BRMS1L, BROX, BRPF1, BRPF3, BRSK2, BRWD1,
BRWD1-AS1, BRWD3, BSCL2, BSDC1, BSG, BSN, BSN-DT, BSND, BSPRY, BSX, BTAF1, BTBD1, BTBD10, BTBD17, BTBD19, BTBD2, BTBD3, BTBD6, BTBD7, BTBD8, BTBD9, BTC, BTD, BTF3, BTF3L4,
BTG1, BTG2, BTG3, BTN1A1, BTN2A1, BTN2A2, BTN2A3P, BTN3A2, BTRC, BUB1, BUB1B, BUB3, BUD13, BUD31, BYSL, BZW1, BZW2, C10orf105, C10orf53, C10orf67, C10orf88, C10orf90, C10orf95, C11orf24, C11ORF48,
C11orf52, C11orf58, C11orf65, C11orf68, C11orf71, C11orf86, C11orf91, C11orf96, C12orf42, C12orf43, C12orf56, C12orf57, C12orf60, C12orf75, C14orf119, C14orf132, C14orf180, C14orf93, C15orf40, C15orf61, C15orf62, C16orf46, C16orf54, C16orf86, C16orf95,
C17orf100, C17orf58, C17orf75, C18ORF21, C18orf32, C18orf54, C18orf63, C19orf12, C19orf25, C19orf33, C19orf44, C19orf47, C19orf48P, C19orf53, C19orf67, C19orf73, C1D, C1GALT1, C1GALT1C1, C1orf115, C1orf116, C1orf122, C1orf159, C1orf174, C1orf185,
C1orf198, C1orf21, C1orf210, C1orf216, C1orf220, C1orf35, C1orf50, C1orf52, C1orf53, C1orf56, C1orf74, C1orf94, C1QBP, C1QL4, C1QTNF1, C1QTNF3, C1QTNF6, C1R, C1RL, C1RL-AS1, C1S, C20orf141, C20orf144, C20orf203, C20orf204,
C20orf96, C21orf58, C21orf91, C21orf91-OT1, C22orf23, C22orf39, C22orf46P, C2CD2, C2CD2L, C2CD3, C2CD4A, C2CD4C, C2CD4D, C2CD5, C2orf15, C2orf42, C2orf68, C2orf69, C2orf72, C2orf76, C2orf78, C3, C3orf18, C3orf38, C3orf52,
C3orf62, C3orf70, C3orf80, C4BPB, C4orf33, C4orf36, C4orf46, C4orf51, C5, C5AR1, C5AR2, C5orf15, C5orf22, C5orf24, C5orf34, C5orf63, C6orf120, C6orf132, C6orf141, C6orf52, C6orf62, C6orf89, C7, C7orf25, C7orf57,
C8G, C8orf33, C8orf34, C8orf44, C8orf44-SGK3, C8orf58, C8orf76, C8orf82, C9orf163, C9orf40, C9orf43, C9orf72, C9orf78, C9orf85, CA10, CA11, CA12, CA13, CA14, CA2, CA5A, CA5BP1, CA8, CA9, CAAP1,
CAB39, CAB39L, CABCOCO1, CABIN1, CABLES1, CABLES2, CABP1, CABYR, CACFD1, CACHD1, CACNA1D, CACNA1E, CACNA1G, CACNA1H, CACNA1S, CACNA2D1, CACNB1, CACNB3, CACNB4, CACNG1, CACNG3, CACNG4, CACNG6, CACNG7, CACTIN,
CACUL1, CACYBP, CAD, CADM1, CADM2, CADM3, CADM4, CADPS, CADPS2, CAGE1, CAHM, CALB1, CALB2, CALCB, CALCOCO1, CALCOCO2, CALD1, CALHM1, CALHM2, CALHM5, CALHM6, CALM1, CALM2, CALM3, CALML4,
CALML5, CALR, CALR3, CALU, CALY, CAMK1D, CAMK2D, CAMK2G, CAMK2N1, CAMK2N2, CAMKK1, CAMKK2, CAMKMT, CAMKV, CAMLG, CAMP, CAMSAP1, CAMSAP2, CAMSAP3, CAMTA1, CAMTA2, CAND1, CAND2, CANT1, CANX,
CAP1, CAP2, CAPN1, CAPN10, CAPN14, CAPN15, CAPN2, CAPN5, CAPN7, CAPNS1, CAPRIN1, CAPRIN2, CAPS, CAPS2, CAPZA1, CAPZA2, CAPZB, CARD10, CARD11, CARD16, CARD19, CARD6, CARD8, CARD8-AS1, CARD9,
CARF, CARHSP1, CARINH, CARM1, CARMIL1, CARMN, CARNMT1, CARS1, CARS2, CASC15, CASC2, CASC3, CASD1, CASK, CASKIN1, CASKIN2, CASP10, CASP2, CASP3, CASP4, CASP6, CASP7, CASP8, CASP8AP2, CASP9,
CASQ1, CASQ2, CAST, CASTOR1, CASTOR2, CASTOR3P, CASZ1, CAT, CATIP, CATSPER2, CATSPER2P1, CATSPERD, CATSPERE, CATSPERG, CAV1, CAV2, CAV3, CAVIN1, CAVIN3, CAVIN4, CBARP, CBFA2T2, CBFA2T3, CBFB, CBL,
CBLB, CBLC, CBLL1, CBLN1, CBLN2, CBLN3, CBR1, CBR3, CBR4, CBS, CBX1, CBX2, CBX3, CBX3P2, CBX4, CBX5, CBX6, CBX7, CBX8, CBY1, CBY3, CC2D1A, CC2D1B, CC2D2B, CCAR1,
CCAR2, CCBE1, CCDC102A, CCDC102B, CCDC106, CCDC107, CCDC110, CCDC112, CCDC117, CCDC12, CCDC121, CCDC122, CCDC124, CCDC126, CCDC127, CCDC134, CCDC136, CCDC137, CCDC138, CCDC14, CCDC140, CCDC141, CCDC142, CCDC144A, CCDC144BP,
CCDC144CP, CCDC144NL, CCDC146, CCDC148, CCDC15, CCDC150, CCDC157, CCDC159, CCDC162P, CCDC163, CCDC167, CCDC169, CCDC169-SOHLH2, CCDC171, CCDC174, CCDC177, CCDC18, CCDC180, CCDC183, CCDC184, CCDC186, CCDC191, CCDC198, CCDC22, CCDC24,
CCDC25, CCDC28A, CCDC28B, CCDC32, CCDC33, CCDC34, CCDC38, CCDC39, CCDC40, CCDC42, CCDC43, CCDC47, CCDC50, CCDC51, CCDC57, CCDC59, CCDC6, CCDC61, CCDC62, CCDC63, CCDC66, CCDC68, CCDC69, CCDC7, CCDC71,
CCDC71L, CCDC74A, CCDC77, CCDC78, CCDC8, CCDC80, CCDC82, CCDC83, CCDC85A, CCDC85B, CCDC85C, CCDC86, CCDC87, CCDC88A, CCDC88B, CCDC88C, CCDC9, CCDC90B, CCDC92, CCDC93, CCDC97, CCDC9B, CCER1, CCKBR, CCL1,
CCL15, CCL2, CCL20, CCL22, CCL26, CCL27, CCL3, CCL3L1, CCL3L3, CCL4, CCL4L1, CCL4L2, CCL5, CCM2, CCN1, CCN2, CCN3, CCNA1, CCNA2, CCNB1, CCNB1IP1, CCNB2, CCNC, CCND1, CCND2,
CCND3, CCNDBP1, CCNE1, CCNE2, CCNF, CCNG1, CCNG2, CCNH, CCNI, CCNI2, CCNJ, CCNJL, CCNK, CCNL1, CCNL2, CCNO, CCNP, CCNT1, CCNT2, CCNYL1, CCP110, CCPG1, CCR10, CCR6, CCR7,
CCR8, CCS, CCSAP, CCSER1, CCSER2, CCT2, CCT3, CCT4, CCT5, CCT6A, CCT6A2P, CCT6A3P, CCT6B, CCT7, CCT8, CCZ1, CCZ1B, CD109, CD14, CD151, CD160, CD164, CD177, CD19, CD200R1,
CD200R1L, CD209, CD22, CD24, CD244, CD248, CD27, CD274, CD276, CD28, CD2AP, CD2BP2, CD300A, CD300LG, CD302, CD320, CD37, CD38, CD40, CD44, CD46, CD47, CD48, CD52, CD53,
CD55, CD58, CD59, CD6, CD63, CD68, CD7, CD70, CD72, CD74, CD79A, CD79B, CD80, CD81, CD82, CD83, CD8A, CD9, CD99L2, CD99P1, CDA, CDAN1, CDC123, CDC14A, CDC14B,
CDC16, CDC20, CDC20B, CDC23, CDC25A, CDC25B, CDC25C, CDC26, CDC27, CDC34, CDC37, CDC37L1, CDC40, CDC42, CDC42BPA, CDC42BPB, CDC42BPG, CDC42EP1, CDC42EP2, CDC42EP3, CDC42EP4, CDC42EP5, CDC42SE1, CDC42SE2, CDC45,
CDC5L, CDC6, CDC7, CDC73, CDCA2, CDCA3, CDCA4, CDCA5, CDCA7, CDCA7L, CDCA8, CDCP1, CDH1, CDH10, CDH11, CDH12, CDH15, CDH17, CDH18, CDH2, CDH22, CDH23, CDH24, CDH3, CDH6,
CDH7, CDH8, CDHR2, CDHR3, CDIN1, CDIP1, CDIPT, CDK1, CDK10, CDK11A, CDK11B, CDK12, CDK13, CDK14, CDK15, CDK16, CDK17, CDK18, CDK19, CDK2, CDK20, CDK2AP1, CDK2AP2, CDK4, CDK5,
CDK5R1, CDK5R2, CDK5RAP1, CDK5RAP2, CDK5RAP3, CDK6, CDK7, CDK8, CDK9, CDKAL1, CDKL1, CDKL2, CDKL3, CDKL5, CDKN1B, CDKN1C, CDKN2A, CDKN2A-AS1, CDKN2AIP, CDKN2B, CDKN2B-AS1, CDKN2C, CDKN2D, CDKN3, CDNF,
CDON, CDPF1, CDR2, CDR2L, CDRT15P3, CDRT4, CDS1, CDS2, CDT1, CDV3, CDX2, CEACAM1, CEACAM16, CEACAM19, CEACAM22P, CEACAM5, CEBPA, CEBPB, CEBPD, CEBPE, CEBPG, CEBPZ, CECR3, CECR7, CEL,
CELF1, CELF3, CELF4, CELF6, CELSR1, CELSR2, CELSR3, CEMIP, CEMP1, CENATAC, CEND1, CENPA, CENPB, CENPBD1P, CENPC, CENPE, CENPF, CENPH, CENPI, CENPK, CENPL, CENPM, CENPN, CENPO, CENPP,
CENPQ, CENPS, CENPS-CORT, CENPT, CENPU, CENPV, CENPW, CEP104, CEP112, CEP120, CEP126, CEP131, CEP135, CEP15, CEP152, CEP162, CEP164, CEP170, CEP170B, CEP19, CEP192, CEP20, CEP250, CEP290, CEP295,
CEP350, CEP41, CEP43, CEP44, CEP55, CEP57, CEP57L1, CEP63, CEP68, CEP70, CEP72, CEP76, CEP78, CEP83, CEP85, CEP85L, CEP89, CEP95, CEP97, CEPT1, CER1, CERCAM, CERK, CERKL, CERS1,
CERS4, CERS5, CERS6, CERT1, CES1, CES2, CES3, CETN2, CETN3, CETN4P, CFAP100, CFAP119, CFAP144, CFAP184, CFAP20, CFAP206, CFAP20DC, CFAP210, CFAP263, CFAP276, CFAP298, CFAP299, CFAP300, CFAP36, CFAP410,
CFAP418, CFAP43, CFAP45, CFAP46, CFAP52, CFAP53, CFAP57, CFAP58, CFAP61, CFAP68, CFAP69, CFAP70, CFAP74, CFAP77, CFAP91, CFAP92, CFAP95, CFAP97, CFAP97D1, CFD, CFDP1, CFL1, CFL1P1, CFL2, CFLAR,
CFLAR-AS1, CFP, CGAS, CGB1, CGB2, CGB5, CGB7, CGGBP1, CGN, CGRRF1, CHAC1, CHAC2, CHAF1A, CHAF1B, CHAMP1, CHAT, CHCHD1, CHCHD10, CHCHD2, CHCHD3, CHCHD4, CHCHD5, CHCHD6, CHCHD7, CHCT1,
CHD1L, CHD2, CHD3, CHD4, CHD6, CHD7, CHD8, CHD9, CHDH, CHEK1, CHEK2, CHERP, CHFR, CHGA, CHGB, CHI3L2, CHIC1, CHIC2, CHID1, CHKA, CHKB, CHKB-CPT1B, CHLSN, CHM, CHMP1A,
CHMP1B, CHMP2A, CHMP2B, CHMP3, CHMP4A, CHMP4B, CHMP4C, CHMP5, CHMP6, CHMP7, CHN1, CHN2, CHORDC1, CHP1, CHPF, CHPF2, CHPT1, CHRAC1, CHRD, CHRM1, CHRNA1, CHRNA4, CHRNA5, CHRNA6, CHRNA9,
CHRNB1, CHRNB2, CHRNB4, CHRND, CHRNE, CHRNG, CHST10, CHST11, CHST12, CHST13, CHST14, CHST15, CHST2, CHST3, CHST6, CHST7, CHST9, CHSY1, CHSY3, CHTF18, CHTF8, CHTOP, CHUK, CHURC1, CHURC1-FNTB,
CIAO1, CIAO2A, CIAO2B, CIAO3, CIAPIN1, CIART, CIB1, CIB2, CIB3, CIB4, CIBAR1, CIBAR1-DT, CIC, CIDEB, CIDEC, CIDECP1, CIITA, CILK1, CILP, CIMAP1A, CIMAP1B, CIMAP1C, CIMAP1D, CIMAP3, CIMIP1,
CIMIP2C, CIMIP5, CIMIP6, CINP, CIP2A, CIPC, CIRBP, CIRBP-AS1, CIROZ, CIRSR, CISD1, CISD2, CISD3, CISH, CIT, CITED1, CITED2, CITED4, CIZ1, CKAP2, CKAP2L, CKAP4, CKAP5, CKB, CKLF,
CKLF-CMTM1, CKM, CKMT1A, CKMT1B, CKMT2, CKS1B, CKS2, CLASP1, CLASP2, CLASRP, CLBA1, CLCC1, CLCF1, CLCN2, CLCN3, CLCN4, CLCN5, CLCN6, CLCN7, CLDN1, CLDN11, CLDN12, CLDN16, CLDN19, CLDN23,
CLDN24, CLDN3, CLDN4, CLDN6, CLDN7, CLDN9, CLDND1, CLDND2, CLEC11A, CLEC16A, CLEC17A, CLEC18A, CLEC18B, CLEC18C, CLEC2D, CLEC4C, CLGN, CLHC1, CLIC3, CLIC4, CLINT1, CLIP1, CLIP2, CLIP3, CLIP4,
CLK1, CLK2, CLK4, CLLU1, CLMB, CLMN, CLMP, CLN3, CLN5, CLN6, CLN8, CLNS1A, CLOCK, CLP1, CLPB, CLPP, CLPSL1, CLPTM1, CLPTM1L, CLPX, CLRN1, CLRN1-AS1, CLSPN, CLSTN1, CLSTN3,
CLTA, CLTB, CLTC, CLTCL1, CLU, CLUH, CLUHP3, CLUL1, CLVS1, CLVS2, CLYBL, CMAHP, CMAS, CMBL, CMC1, CMC2, CMC4, CMIP, CMKLR1, CMKLR2, CMPK1, CMPK2, CMSS1, CMTM2, CMTM3,
CMTM4, CMTM5, CMTM6, CMTM7, CMTM8, CMTR1, CMTR2, CNBP, CNDP1, CNDP2, CNEP1R1, CNIH1, CNIH2, CNIH3, CNIH4, CNKSR1, CNKSR2, CNKSR3, CNN2, CNN3, CNNM1, CNNM2, CNNM3, CNNM4, CNOT1,
CNOT10, CNOT11, CNOT2, CNOT3, CNOT4, CNOT6, CNOT6L, CNOT7, CNOT8, CNP, CNPPD1, CNPY1, CNPY2, CNPY3, CNPY4, CNR1, CNR2, CNRIP1, CNST, CNTD1, CNTFR, CNTLN, CNTN1, CNTNAP1, CNTNAP2,
CNTNAP3, CNTNAP3B, CNTROB, COA1, COA3, COA4, COA5, COA6, COA7, COA8, COASY, COBL, COBLL1, COCH, COG1, COG2, COG3, COG4, COG5, COG6, COG7, COG8, COIL, COL10A1, COL12A1,
COL13A1, COL14A1, COL15A1, COL16A1, COL18A1, COL18A1-AS1, COL19A1, COL1A1, COL1A2, COL20A1, COL21A1, COL22A1, COL23A1, COL26A1, COL27A1, COL2A1, COL3A1, COL4A1, COL4A2, COL4A3, COL4A4, COL4A5, COL4A6, COL5A1, COL5A2,
COL6A4P1, COL6A5, COL7A1, COL9A2, COL9A3, COLEC11, COLEC12, COLGALT1, COLGALT2, COMMD1, COMMD10, COMMD2, COMMD3, COMMD3-BMI1, COMMD4, COMMD5, COMMD6, COMMD7, COMMD8, COMMD9, COMP, COMT, COMTD1, COP1, COPA,
COPB1, COPB2, COPE, COPG1, COPG2, COPRS, COPS2, COPS3, COPS4, COPS5, COPS6, COPS7A, COPS7B, COPS8, COPS9, COPZ1, COPZ2, COQ10A, COQ10B, COQ2, COQ3, COQ4, COQ5, COQ6, COQ7,
COQ8A, COQ8B, COQ9, CORIN, CORO1A, CORO1B, CORO1C, CORO2A, CORO2B, CORO6, CORO7, CORO7-PAM16, CORT, COTL1, COX10, COX11, COX14, COX15, COX16, COX17, COX18, COX19, COX20, COX4I1, COX4I2,
COX5A, COX5B, COX6A1, COX6A2, COX6B1, COX6C, COX7A2, COX7A2L, COX7B, COX7C, COX8A, COX8BP, COXFA4, COXFA4L2, COXFA4L3, CP, CPA1, CPA4, CPA5, CPAMD8, CPAP, CPD, CPE, CPEB1, CPEB2,
CPEB3, CPEB4, CPED1, CPLANE1, CPLX2, CPNE1, CPNE2, CPNE3, CPNE4, CPNE7, CPNE8, CPNE9, CPOX, CPPED1, CPQ, CPS1, CPSF1, CPSF2, CPSF3, CPSF4, CPSF6, CPSF7, CPT1A, CPT1B, CPT1C,
CPT2, CPTP, CPXM1, CPXM2, CPZ, CR2, CRABP2, CRACDL, CRACR2A, CRACR2B, CRADD, CRAT, CRB2, CRB3, CRBN, CRCP, CREB1, CREB3, CREB3L1, CREB3L2, CREB3L4, CREBBP, CREBL2, CREBRF, CREBZF,
CREG1, CRELD1, CRELD2, CREM, CRH, CRIM1, CRIP1, CRIP2, CRIPT, CRISPLD1, CRISPLD2, CRK, CRKL, CRLF2, CRLF3, CRLS1, CRNDE, CROCC, CROCCP3, CROT, CRPPA, CRSP8P, CRTAP, CRTC1, CRTC2,
CRTC3, CRX, CRY1, CRY2, CRYAB, CRYBA4, CRYBB1, CRYBB2P1, CRYBG2, CRYGC, CRYL1, CRYM, CRYZ, CRYZL1, CS, CSAD, CSDC2, CSDE1, CSE1L, CSF1, CSF2, CSF2RB, CSGALNACT2, CSH1, CSH2,
CSK, CSKMT, CSMD2, CSMD3, CSNK1A1, CSNK1D, CSNK1E, CSNK1G1, CSNK1G2, CSNK1G3, CSNK2A1, CSNK2A2, CSNK2A3, CSPG4, CSPG5, CSPP1, CSRNP1, CSRNP2, CSRNP3, CSRP1, CSRP2, CSRP3, CST3, CST6, CSTB
